Organism: Mus musculus
Source: Mouse Genome Informatics, Mammalian Phenotype annotations of single-gene genotypes

Genes whose perturbation gives this phenotype (4):
- Brca1 (breast cancer 1, early onset): Brca1<tm3Cxd>/Brca1<tm3Cxd> PMID:15485917
- Tet1 (tet methylcytosine dioxygenase 1): Tet1<tuft>/Tet1<tuft> PMID:22246904
- Trp53 (transformation related protein 53): Trp53<tm1Glo>/Trp53<tm4Glo> PMID:21285512
- Usp24 (ubiquitin specific peptidase 24): Usp24<Gt(XB614)Byg>/Usp24<+> PMID:33355202

Further genes annotated to more specific terms (2):
- Pinx1 (PIN2/TERF1 interacting, telomerase inhibitor 1)
- Efna1 (ephrin A1)

Phenotype: increased lipoma incidence
greater than the expected number of a benign neoplasia derived from lipoblasts or lipocytes of white or brown fat, occurring in a specific population in a given time period
Identifier: MP:0010343
Parent terms: is a increased classified tumor incidence
Child terms with annotated genes: increased hibernoma incidence (3)
